GO term: Pho85-Pho80 CDK-cyclin complex
Species: Saccharomyces cerevisiae S288C
Database: Gene Ontology annotations
Description: A cyclin dependent kinase (CDK) complex that contains a kinase subunit and a regulatory cyclin subunit. An example of this complex in budding yeast S. cerevisiae consists of the Pho85 kinase and the Pho80 cyclin.
Identifier: GO:1990860
Parent terms: is a cyclin-dependent protein kinase holoenzyme complex
Aspect: cellular component
Evidence codes: IDA direct assay

Genes annotated directly (2):
- PHO80 (Pho80p): part of, IDA PMID:8108735
- PHO85 (cyclin-dependent serine/threonine-protein kinase PHO85): part of, IDA PMID:8108735
